chrX 143516992 143517080
Rattus norvegicus, miEAA, miRBase Cluster precursor

microRNAs (2):
- rno-mir-3589
- rno-mir-505
